cnidoblast
Homo sapiens, Harmonizome dataset TISSUES Text-mining Tissue Protein Expression Evidence Scores

A cell in the epidermis of coelenterates in which a nematocyst is developed. (BRENDA Tissue and Enzyme Source Ontology, BTO_0001706)

Set type: tissue
Association: protein-tissue associations from automated text-mining of biomedical literature
Measurement: association by text-mining

Genes (12):
ENOX1 NANOS2 USH2A PIWIL1 PPIA FBLL1 ELAVL2 MYC MNX1 CREB1 TF JUN
